Organism: Rattus norvegicus
Source: Gene Ontology annotations
Aspect: cellular component
Evidence codes: IBA biological aspect of ancestor; IDA direct assay; IEA electronic annotation; IMP mutant phenotype; ISO sequence orthology

Genes annotated directly (5):
- Napa (NSF attachment protein alpha): part of, IDA PMID:7553862; IBA; IEA; ISO
- Vamp2 (vesicle-associated membrane protein 2): part of, IMP PMID:12680753; IDA PMID:22711810; IDA PMID:7553862; IMP PMID:9671503; 1 more
- Stx1a (syntaxin 1A): part of, IMP PMID:12680753; IDA PMID:22711810; IDA PMID:7553862; IMP PMID:9671503; 2 more
- Snap25 (synaptosome associated protein 25): part of, IMP PMID:12680753; IDA PMID:22711810; IDA PMID:7553862; IMP PMID:9671503; 1 more
- Napb (NSF attachment protein beta): part of, IBA; ISO

GO term: synaptobrevin 2-SNAP-25-syntaxin-1a complex
A SNARE complex that contains synaptobrevin 2 (VAMP2), SNAP-25, and syntaxin 1a (or orthologs thereof).
Identifier: GO:0070044
Parent terms: is a SNARE complex
